Organism: Homo sapiens
Source: Harmonizome dataset GeneRIF Biological Term Annotations
Set type: biological term
Association: gene-biological term associations from literature-supported statements describing functions of genes
Measurement: association by literature curation

Genes (278):
ABCB1, ADAMTS13, ADARB1, ADD1, AIFM1, AKAP9, AKT3, ALS2, ALS2CL, ANG, ANK3, ANKRD1, ANKRD2, APEX1, APOE, APP, AR, ARHGEF28, ATL1, ATXN2, BCL11A, BDNF, BMPR2, BSG, BTBD10,
C19orf12, C9orf72, CABIN1, CACNA1S, CALR, CAMK1G, CASP3, CCL2, CCR2, CCS, CD4, CD44, CD81, CD99, CDH1, CFTR, CHCHD10, CHGA, CHGB, CHMP2B, CHRNA3, CHRNA4, CHRNB4, CLU, CNTF,
COMT, CP, CRHBP, CSPG4, CST3, CYFIP2, CYP27A1, DAO, DCTN1, DCX, DDIT3, DES, DLG1, DLG4, DNM1L, DPP6, DPYSL3, DRD2, DTNBP1, EDA, EGFR, ELP3, ENG, EPB41, EPO,
EQTN, ERBB4, ERLIN2, FBXO32, FGFR3, FGG, FGGY, FIG4, FIS1, FLT1, FUS, FXN, GABRA2, GABRB1, GABRE, GAL, GEMIN2, GH1, GJA1, GLRA1, GNAQ, GP1BB, GP9, GPX3, GRIA1,
GRIA2, GRIA3, GRIA4, GRIN3B, GRM1, GRM2, GRN, GSTP1, GZMA, GZMB, HCRT, HDAC1, HDAC11, HDAC2, HDAC4, HDAC6, HECW1, HFE, HGF, HIF1A, HNRNPA1, HNRNPA2B1, HNRNPA3, HSF1, HTR2A,
HTT, IDI1, IDI2, IFNG, IGF1, IGF1R, IGFBP3, IGFBP4, IGFBP5, IL13, IL17A, INS, ITGA2B, ITGAL, ITGB3, ITIH4, ITPR2, KCNA2, KCNAB1, KCNIP1, KIFAP3, LAMC1, LEPR, LGI1, LHCGR,
LMO4, LOC643387, LOX, LRRK2, MAOB, MAP1B, MAPT, MCM10, MET, MFN1, MIR206, MIR338, MKI67, MMP2, MMP9, MPO, MPP1, MPP7, MSX1, MYBPH, NCAM1, NEAT1, NEB, NEFH, NEFL,
NEFM, NFKB1, NIPA1, NOS1, NOTCH3, NR5A2, NRG1, OPA1, OPTN, P2RX4, P4HB, PABPC1, PARK7, PARP1, PATJ, PAX9, PDYN, PECAM1, PFN1, PGR, PIN1, PINK1, PKN1, PLA2G4A, POLDIP3,
PON1, PON2, PON3, PPARGC1A, PRNP, PRPH, PRTN3, PTPRC, PVALB, PVR, RAB5A, RAD51, RBBP9, RBM45, RNASE2, RNF19A, RRAD, RTN4, S1PR1, SCG2, SETX, SIGMAR1, SIRT1, SIRT2, SLC11A2,
SLC1A2, SLC6A3, SLC6A4, SLC6A6, SMN1, SMN2, SNCA, SOD1, SOX10, SPAST, SPG11, SPTB, SPTBN1, SPTBN2, SQSTM1, SRR, SS18L1, STK11, SUSD2, TAF15, TARDBP, TERT, TFAM, TIMP1, TIMP2,
TIMP3, TLR3, TMEM106B, TNF, TNFRSF1A, TNFRSF1B, TNKS, TNNT2, TOB1, TP53, TREM2, TRPM2, TXNRD1, UBQLN1, UBQLN2, UNC13A, VAPA, VAPB, VCP, VEGFA, VEGFB, VGF, VPS54, VSNL1, VWF,
XIAP, XRCC1, ZNF512B

Gene set: lateral
Lateral is a geometric modifier describing something which is of or pertaining to the side. (Experimental Factor Ontology, EFO_0001657)
